Organism: Homo sapiens
Source: GeneSigDB
Tissue: Colon
Study organism: Human
Platform: Custom cDNA Array
Source paper: PMID 15908663, Table11

Genes (41):
TRA2B, CHI3L2, WDR46, TNPO1, FAM107A, INSIG2, FCGR2B, SERINC1, AC011333.1, NRG2, SACS, NPAT, PDCL, STX7, INSM1, TNXB, SOX7, CLK2, ZNF20, SEC62, RAB3C, ESYT2, LARS2, SPP1, CREBRF,
RAB35, HACD3, CDRT15P3, IFI6, HCFC1, MRPL37, TMX1, CHORDC1, VASH2, RAMP1, DNAJB9, SUCO, AXIN2, DACT1, FBXO4, SIVA1

Signature: Colon_Eschrich05_53genes
Table 1. Censored Survival Analysis Using Significance Analysis of Microarrays genes were selected with a median estimated false discovery rate of 28%.  Abbreviations
